# MOLT4

Organism: Homo sapiens
Source: Enrichr library NCI-60 Cancer Cell Lines
Set type: genes highly expressed in a cancer cell line relative to other lines
Resource: http://biogps.org/downloads/

Genes (426):
IL9R, PDSS1, HADH, TNFRSF4, KATNB1, INSIG1, AIPL1, CRBN, CD8A, CMAHP, FBXO41, CASC3, SLC12A1, CD96, FARSA, SMARCB1, CD247, COMMD4, CEACAM3, MLLT10, RGS10, RAG1, C17orf75, CDK13, FDFT1,
PTPRCAP, ZNF324, ALDH1A2, GRK2, NFYA, CD1E, USP39, CENPM, IGLL1, STMN1, STAT5A, GSDMD, AP4M1, BIRC5, CTBP1, C9orf78, PPP2R3B, ACSM5, TCP1, ZNF280B, BDH2, E2F1, TPO, IL2RG, H4C11,
EHMT2, CD3D, NRF1, DNAAF1, ZAP70, VPS51, CUL9, ZNF212, LYRM4, CD3E, SLIT1, ASF1A, CFTR, LCP2, NSD2, FNBP1, NSMCE4A, OR7A10, FRG1, EPM2A, UBTF, APBB2, R3HCC1, DHX35, JARID2,
ZNF592, EEF1D, ICAM2, HNRNPA0, PAPOLA, TMEM39B, ATP2A3, BCL7A, EIF3G, PLA2R1, TLE5, ELP5, NLE1, INTS12, NAIP, LSM2, ZNF528, CACNG1, NOTCH1, BEND5, SRPK2, CHD5, MRPL48, STAU2, RECK,
ZKSCAN4, PELI2, BRD3, GTSE1, TMSB15A, GUK1, TRMT2A, PBRM1, BAHCC1, ETV6, RPS3A, NMI, IGHM, RAG2, COL8A1, CDC5L, PAFAH1B3, CD47, DDX28, MYB, LSM7, NUDT18, ZNHIT3, NUP98, PNMA2,
LCK, CRCT1, GIMAP6, STAT5B, CCND3, AQP3, MTF2, ABCG1, OSTF1, ANKRD36, TGIF2, CXXC1, EGFR, ZNF430, RMI1, EZH2, DCAF11, DCK, OR3A3, BCCIP, VPS28, DNASE1L2, RGS19, ITM2A, ICE2,
LSM4, NKAPD1, RALY, GMFG, HOMER1, H3C7, MYOM1, CD1D, CEP57, CAMK2B, LIG3, MDFI, IRF1, ANAPC15, ZNF428, TFDP2, ERG, RAP1GDS1, NEIL3, APBB1IP, LRRC14, GALR1, APEX1, MAL, MIER2,
MCM5, UBE2L6, SCN3A, PVRIG, MSL2, ZFP36L2, GRM8, WTAP, CD1C, SEPTIN6, ZNF107, ZNF747, PRKCH, RSL1D1, MPC1, RRP9, MYOM2, IFNAR2, PLEKHO1, GCDH, CNPY3, PSME1, CYFIP2, ARHGAP4, EVL,
PRR3, ZNF443, LST1, RAB7A, TMEM160, ZNF140, NXT1, ATF6B, LY6H, NUBP2, ARF5, CORO1A, MXD3, CTCF, SIVA1, UBR7, IL4, DPY19L2P2, TOX, EPO, TOP3A, IL23A, COL4A3, SPSB3, ARL6IP4,
BCL11B, SAFB, UBE3A, RCBTB2, HERC5, RHOH, FCHSD2, PARD6A, CYTH1, EDEM1, NCOR2, LIMS2, ABHD17B, MGC5566, DHPS, LRRC36, LEF1, TRBC1, SGF29, NCAPH2, LOC729991, AIF1, ING1, PRMT7, SLA,
ARFGAP1, APOL5, LDLRAD4, VAV1, RAD54L, GIMAP5, IDH2, CCNA2, GJA4, FLJ11710, CCDC28B, SIX6, TIMM44, DDAH2, ZNF232, BCL11A, IGKC, ATF5, FYB1, RPIA, NKTR, MCM7, MMP26, SUGP1, LOC100129410,
OGN, FANCF, MED28, BARD1, CD3G, KIF22, AIP, RUFY3, ARHGDIB, CCNF, BEX1, PPP2R5D, MAGIX, TRAT1, YPEL1, CHI3L2, ADCK2, NMT1, ZMAT5, ZNF266, PARP16, GRAMD4, IRX4, DAXX, ADRA1D,
CBFA2T3, ZNF3, CCR9, LIG1, MFHAS1, ZNF93, FXYD2, ATP8A2, SEMA4D, TMCO6, SH2D1A, RFC4, ZNF43, TRIM13, CHD1, PECAM1, GRK6, ITK, ZNF32, SLC1A7, CASP3, CD1B, ZNF253, PIK3CG, ACOT8,
AHI1, RUNX1, GTF2H4, N4BP2L1, NOP53, H4C3, ALKBH4, RECQL5, CPSF6, SATB1, WWOX, SSBP2, KANSL2, TLK1, THYN1, CASP2, RASGRP1, ITGA4, CD1A, SPN, TBCD, GRAP2, UBE2D3, CXCR4, GMEB1,
ARHGEF6, ZNF813, ADA2, NDST3, CSTF1, UBASH3A, GATB, CASP6, PNLIPRP1, PBX2, SEPHS1, PRKAB1, ZNF195, ZNF671, PTCRA, HPF1, NINJ2, GNA15, IKZF1, RAB28, PDE6D, ZNF184, XRCC3, CFAP410, PRKCQ,
SOX4, RNASEH2B, APBA3, DENND2D, ING4, RECQL4, FMNL1, SH3TC1, CPSF4, RAD21, B3GNT2, KLHDC3, CNKSR2, FKBPL, FGFR2, VRK3, CD2, TTLL3, KLKB1, ZNF22, TMEM131L, SMARCE1, TSHR, YJU2B, LMAN2,
FRYL, USP20, SP4, LGALS9, OTUD4, ARHGEF10, ABT1, GFI1, VPREB1, SMA4, MUTYH, DNTT, LPAR6, MED16, OSGEP, ADA, PMS2P3, RPL7, GPBP1L1, SHQ1, CRABP1, PCIF1, TSPAN7, TCF7, RNF5,
PSMB10
